Relations of Homo sapiens ARHGEF38 in MSigDB transcription factor motif sets, through Pathway Commons

ARHGEF38 has its expression controlled by ATP12A; CEBPA; CEBPB; DBP; ESRRA; FOXA1; FOXO4; LEF1; LMO2; MEF2A; POU2F1; PRRX2; TAL1; TCF3; TCF4; VSX1; ZEB1.